Organism: Homo sapiens
Source: Harmonizome dataset Pathway Commons Protein-Protein Interactions
Set type: interacting protein
Association: protein-protein associations from low-throughput or high-throughput protein-protein interaction data
Measurement: association by data aggregation

Genes (3):
ESR1, RFX3, RFX2

Set: RFX4
regulatory factor X, 4 (influences HLA class II expression). This gene is a member of the regulatory factor X gene family, which encodes transcription factors that contain a highly-conserved winged helix DNA binding domain. The protein encoded by this gene is structurally related to regulatory factors X1, X2, X3, and X5. It has been shown to interact with itself as well as with regulatory factors X2 and X3, but it does not interact with regulatory factor X1. Alternative splicing results in multiple transcript variants. [provided by RefSeq, May 2011] (NCBI Entrez Gene Database, 5992)
Link: http://www.ncbi.nlm.nih.gov/gene/5992
